Inner Medullary Collecting Ductal cell, Kidney
Mus musculus, CellMarker 2.0

Papers: Representation and relative abundance of cell-type selective markers in whole-kidney RNA-Seq data. Kidney international 2019 (PMID 30826016)
Tissue: Kidney
Condition: normal

Marker genes (12):
- Fam20a (FAM20A, golgi associated secretory pathway pseudokinase): experiment (PMID 30826016)
- Ccl2 (C-C motif chemokine ligand 2): experiment (PMID 30826016)
- Ccl7 (C-C motif chemokine ligand 7): experiment (PMID 30826016)
- Aldh1a3 (aldehyde dehydrogenase family 1, subfamily A3): experiment (PMID 30826016)
- Elf5 (E74-like factor 5): experiment (PMID 30826016)
- S100a4 (S100 calcium binding protein A4): experiment (PMID 30826016)
- Slfn2 (schlafen 2): experiment (PMID 30826016)
- Gpha2 (glycoprotein hormone alpha 2): experiment (PMID 30826016)
- Akr1b8 (aldo-keto reductase family 1, member B8): experiment (PMID 30826016)
- Plekhb1 (pleckstrin homology domain containing B1): experiment (PMID 30826016)
- Slc14a2 (solute carrier family 14 (urea transporter), member 2): experiment (PMID 30826016)
- Tm6sf1 (transmembrane 6 superfamily member 1): experiment (PMID 30826016)
